Gene set: GOCC_SMALL_RIBOSOMAL_SUBUNIT
Species: Mus musculus
Database: MSigDB 2026.2.Mm, GO cellular component
Description: small ribosomal subunit
Exact source: GO:0015935

Members (71):
Aurkaip1, Chchd1, Dap3, Ddx3x, Dhx29, Fau, Larp4, Mrpl42, Mrps10, Mrps11, Mrps12, Mrps14, Mrps15, Mrps16, Mrps17, Mrps18a, Mrps18b, Mrps18c, Mrps2, Mrps21, Mrps22, Mrps23, Mrps24, Mrps25, Mrps26,
Mrps27, Mrps28, Mrps31, Mrps33, Mrps34, Mrps35, Mrps5, Mrps6, Mrps7, Mrps9, mt-Rnr1, Npm1, Ptcd3, Rack1, Rps10, Rps11, Rps12, Rps13, Rps14, Rps15, Rps15a, Rps16, Rps17, Rps18, Rps19,
Rps2, Rps20, Rps21, Rps23, Rps24, Rps25, Rps26, Rps27, Rps27a, Rps27l, Rps28, Rps29, Rps3, Rps3a1, Rps4x, Rps5, Rps6, Rps7, Rps8, Rps9, Rpsa
